DG(18:3n6/0:0/20:2n6)
Homo sapiens, Harmonizome dataset HMDB Metabolites of Enzymes

Link: http://www.hmdb.ca/metabolites/HMDB56297
Set type: metabolite
Association: protein-metabolite associations by manual literature curation
Measurement: association by literature curation

Genes (108):
PLCG2, PRKCH, PRKD2, PITPNM1, CDS1, VAV3, PCYT1A, CHPT1, PLCD3, PLCZ1, RASSF1, RASGRP2, CDC42BPB, PRKCD, SGMS2, ARHGEF2, MOGAT1, PLCD4, PRKCG, AGK, ARAF, LPL, PLCB2, PNPLA3, PRKCI,
PRKCE, PRKCA, PLCB4, TRPC6, DGKI, VAV2, ROCK1, RAF1, UNC13B, PLCH2, PRKCZ, MOGAT2, GMIP, DGKE, PLEKHM1, PLCD1, PLCE1, KSR2, DGAT1, STAC3, CDC42BPA, CDS2, DGAT2L6, SGMS1, PLPP2,
DAGLA, PNLIPRP3, PNPLA4, PRKCB, ROCK2, ARHGAP29, PLPP3, AWAT1, DGKD, LIPC, GAL3ST1, PLCB1, MYO9B, PRKD3, TNS2, CDC42BPG, AKAP13, LIPG, PLCG1, TRPC7, DEF8, PLPP1, LIPF, PNLIPRP1, CDIPT,
PNLIPRP2, PNLIP, DGKQ, PLEKHM3, SLC27A1, DGAT2, RASGRP1, PNPLA2, PGS1, CIT, DGKA, UNC13A, DAGLB, UNC13C, ARHGEF28, DGKG, CEL, BRAF, RAPGEF2, ARHGAP45, PLCH1, DGKK, TRPC3, PRKD1, RASGRP4,
KSR1, MOGAT3, PRKCQ, DGKH, AWAT2, DGKB, LIPE, PLCB3
